Organism: Candidozyma auris
Source: Gene Ontology annotations
Aspect: cellular component
Evidence codes: IEA electronic annotation

Genes annotated directly (1):
- B9J08_003128: part of, IEA

GO term: RSC-type complex
A SWI/SNF-type complex that contains a bromodomain containing-protein, such as yeast Rsc1 or Rsc4 or mammalian PB1/BAF180. The RSC complex is generally recruited to RNA polymerase III promoters and is specifically recruited to RNA polymerase II promoters by transcriptional activators and repressors; it is also involved in non-homologous end joining.
Identifier: GO:0016586
Synonyms: PBAF complex; Polybromo- and BAF containing complex; SWI/SNF complex B
Parent terms: is a SWI/SNF superfamily-type complex
